ADAM17
Homo sapiens, Harmonizome dataset Pathway Commons Protein-Protein Interactions

ADAM metallopeptidase domain 17. This gene encodes a member of the ADAM (a disintegrin and metalloprotease domain) family. Members of this family are membrane-anchored proteins structurally related to snake venom disintegrins, and have been implicated in a variety of biologic processes involving cell-cell and cell-matrix interactions, including fertilization, muscle development, and neurogenesis. The protein encoded by this gene functions as a tumor necrosis factor-alpha converting enzyme; binds mitotic arrest deficient 2 protein; and also plays a prominent role in the activation of the Notch signaling pathway. [provided by RefSeq, Jul 2008] (NCBI Entrez Gene Database, 6868)

Link: http://www.ncbi.nlm.nih.gov/gene/6868
Set type: interacting protein
Association: protein-protein associations from low-throughput or high-throughput protein-protein interaction data
Measurement: association by data aggregation

Genes (68):
- FBXO6 (F-box protein 6)
- IHH (Indian hedgehog signaling molecule)
- TNFRSF1B (TNF receptor superfamily member 1B)
- GHR (growth hormone receptor)
- APP (amyloid beta precursor protein)
- PRKCZ (protein kinase C zeta)
- PDIA3 (protein disulfide isomerase family A member 3)
- MAPK14 (mitogen-activated protein kinase 14)
- DLL3 (delta like canonical Notch ligand 3)
- MAD2L1 (mitotic arrest deficient 2 like 1)
- EREG (epiregulin)
- RPS27A (ribosomal protein S27a)
- NRG2 (neuregulin 2)
- FHL2 (four and a half LIM domains 2)
- ZNF274 (zinc finger protein 274)
- BDNF (brain derived neurotrophic factor)
- PRKCI (protein kinase C iota)
- PRKCB (protein kinase C beta)
- UBB (ubiquitin B)
- TGFA (transforming growth factor alpha)
- PRKCQ (protein kinase C theta)
- PRKCG (protein kinase C gamma)
- ERBB2 (erb-b2 receptor tyrosine kinase 2)
- MAPK1 (mitogen-activated protein kinase 1)
- NOTCH3 (notch receptor 3)
- NRG1 (neuregulin 1)
- PRKCE (protein kinase C epsilon)
- TNF (tumor necrosis factor)
- NRG4 (neuregulin 4)
- PTPN3 (protein tyrosine phosphatase non-receptor type 3)
- DLL4 (delta like canonical Notch ligand 4)
- HBEGF (heparin binding EGF like growth factor)
- SHH (sonic hedgehog signaling molecule)
- UBC (ubiquitin C)
- ITGB1 (integrin subunit beta 1)
- JAG2 (jagged canonical Notch ligand 2)
- NGFR (nerve growth factor receptor)
- MAD2L2 (mitotic arrest deficient 2 like 2)
- PRKCD (protein kinase C delta)
- NOTCH4 (notch receptor 4)
- PRKCH (protein kinase C eta)
- EED (embryonic ectoderm development)
- ERBB4 (erb-b2 receptor tyrosine kinase 4)
- NECTIN1 (nectin cell adhesion molecule 1)
- PKN1 (protein kinase N1)
- PXN (paxillin)
- DHH (desert hedgehog signaling molecule)
- NOTCH2 (notch receptor 2)
- NRG3 (neuregulin 3)
- UBA52 (ubiquitin A-52 residue ribosomal protein fusion product 1)
- PRKCA (protein kinase C alpha)
- TNFRSF1A (TNF receptor superfamily member 1A)
- MAPK3 (mitogen-activated protein kinase 3)
- TIMP3 (TIMP metallopeptidase inhibitor 3)
- EGF (epidermal growth factor)
- PKN2 (protein kinase N2)
- BTC (betacellulin)
- COL17A1 (collagen type XVII alpha 1 chain)
- DLK1 (delta like non-canonical Notch ligand 1)
- DLG1 (discs large MAGUK scaffold protein 1)
- SORT1 (sortilin 1)
- DLL1 (delta like canonical Notch ligand 1)
- TNFSF11 (TNF superfamily member 11)
- TRAF6 (TNF receptor associated factor 6)
- NOTCH1 (notch receptor 1)
- SH3D19 (SH3 domain containing 19)
- PKN3 (protein kinase N3)
- JAG1 (jagged canonical Notch ligand 1)
